CCND1 (cyclin D1)
Homo sapiens, TransmiR v3, literature

Activated microRNAs (6):
- hsa-mir-20a: feedback loop; PMID 18695042, 28090171
- hsa-mir-17: feedback loop; PMID 18695042, 28090171
- hsa-mir-19a: feedback loop; PMID 28090171
- hsa-mir-18a: feedback loop; PMID 28090171
- hsa-mir-92a-1: PMID 28090171
- hsa-mir-19b-1: feedback loop; PMID 28090171
